Fenofibrate
Homo sapiens, Enrichr library PhenGenI Association 2021

Set type: genes mapped to variants associated with a trait
Resource: https://www.ncbi.nlm.nih.gov/gap/phegeni

Genes (59):
AHCYL2, ALKAL2, APBB1IP, ARL2BPP7, ATP13A1, BDP1P, C6, CD36, CDH13, CISD1P1, COMMD10, CYP4F8, DDX54, DOCK4, DPP10, DRGX, ENPP3, FAM135B, GAPDHP68, GATAD2A, GMIP, GOT2P1, GPR20, HMGN2P30, HSP90AB2P,
IFTAP, IL15RA, IL2RA, JMJD1C, KDM4C, LINC00587, LINC01029, LINC01548, MAF, MAU2, MIR4532, MPHOSPH6, NPAS3, OSR1, OSTN, PCSK5, PDE10A, PMEPA1, PPARGC1B, RNA5SP156, RNA5SP431, RPL7AP56, RPL9P19, RPSAP20, SCUBE1,
SEPHS1P7, SHANK2, SLC30A4, SNAR-I, SPON1, TCP1P1, TIPE3, TMEM18, ZNF664-FAM101A
